Organism: Homo sapiens
Source: Harmonizome dataset PFOCR Pathway Figure Associations 2024
Set type: pathway
Association: protein-pathway associations extracted from figures in published literature
Measurement: association by literature curation

Genes (10):
- JUN (Jun proto-oncogene, AP-1 transcription factor subunit)
- SMAD7 (SMAD family member 7)
- MTOR (mechanistic target of rapamycin kinase)
- TRAF4 (TNF receptor associated factor 4)
- SMAD4 (SMAD family member 4)
- SMAD3 (SMAD family member 3)
- DROSHA (drosha ribonuclease III)
- RHO (rhodopsin)
- SMAD6 (SMAD family member 6)
- SMAD2 (SMAD family member 2)

Gene list: PMC10299206__F2
TGFB signaling pathway (Pathway Figure Optical Character Recognition, )
Study: PMC10299206
Link: https://pfocr.wikipathways.org/figures/PMC10299206__F2.html
